# Inh L2 Pvalb Frzb (id:302)

Organism: Homo sapiens
Source: Enrichr library HuBMAP ASCT plus B augmented w RNAseq Coexpression
Set type: marker genes of a cell type
Resource: https://hubmapconsortium.github.io/ccf-asct-reporter/

Genes (97):
- FGR (FGR proto-oncogene, Src family tyrosine kinase)
- GPR65 (G protein-coupled receptor 65)
- PARVG (parvin gamma)
- FGL2 (fibrinogen like 2)
- RNASE6 (ribonuclease A family member 6)
- CD53 (CD53 molecule)
- DOCK10 (dedicator of cytokinesis 10)
- LY96 (lymphocyte antigen 96)
- CYTIP (cytohesin 1 interacting protein)
- F13A1 (coagulation factor XIII A chain)
- HLA-DPB1 (major histocompatibility complex, class II, DP beta 1)
- PLEK (pleckstrin)
- APBB1IP (amyloid beta precursor protein binding family B member 1 interacting protein)
- CASP1 (caspase 1)
- STAT4 (signal transducer and activator of transcription 4)
- GIMAP5 (GTPase, IMAP family member 5)
- APOL3 (apolipoprotein L3)
- EVI2B (ecotropic viral integration site 2B)
- LPAR6 (lysophosphatidic acid receptor 6)
- TLR1 (toll like receptor 1)
- BTN3A1 (butyrophilin subfamily 3 member A1)
- CCL4 (C-C motif chemokine ligand 4)
- AOAH (acyloxyacyl hydrolase)
- UBA7 (ubiquitin like modifier activating enzyme 7)
- LAPTM5 (lysosomal protein transmembrane 5)
- HCLS1 (hematopoietic cell-specific Lyn substrate 1)
- TYROBP (transmembrane immune signaling adaptor TYROBP)
- TMEM71 (transmembrane protein 71)
- S1PR1 (sphingosine-1-phosphate receptor 1)
- GIMAP8 (GTPase, IMAP family member 8)
- CTSO (cathepsin O)
- CMAHP (cytidine monophospho-N-acetylneuraminic acid hydroxylase, pseudogene)
- GIMAP7 (GTPase, IMAP family member 7)
- ABI3 (ABI family member 3)
- GAB3 (GRB2 associated binding protein 3)
- KCNA3 (potassium voltage-gated channel subfamily A member 3)
- ARHGAP25 (Rho GTPase activating protein 25)
- ITGA4 (integrin subunit alpha 4)
- CYLD (CYLD lysine 63 deubiquitinase)
- CD48 (CD48 molecule)
- GIMAP1 (GTPase, IMAP family member 1)
- LY86 (lymphocyte antigen 86)
- CLEC2B (C-type lectin domain family 2 member B)
- HLA-DPA1 (major histocompatibility complex, class II, DP alpha 1)
- MNDA (myeloid cell nuclear differentiation antigen)
- CARD16 (caspase recruitment domain family member 16)
- GBP1 (guanylate binding protein 1)
- GIMAP6 (GTPase, IMAP family member 6)
- RFTN1 (raftlin, lipid raft linker 1)
- HLA-DRB1 (major histocompatibility complex, class II, DR beta 1)
- CELF2 (CUGBP Elav-like family member 2)
- HLA-DMB (major histocompatibility complex, class II, DM beta)
- IFI16 (interferon gamma inducible protein 16)
- TNFSF8 (TNF superfamily member 8)
- EVI2A (ecotropic viral integration site 2A)
- SASH3 (SAM and SH3 domain containing 3)
- HAVCR2 (hepatitis A virus cellular receptor 2)
- SLA (Src like adaptor)
- EPSTI1 (epithelial stromal interaction 1)
- TAGAP (T cell activation RhoGTPase activating protein)
- HLA-DRA (major histocompatibility complex, class II, DR alpha)
- WIPF1 (WAS/WASL interacting protein family member 1)
- SLC9A9 (solute carrier family 9 member A9)
- DPYD (dihydropyrimidine dehydrogenase)
- ARHGEF6 (Rac/Cdc42 guanine nucleotide exchange factor 6)
- LILRB2 (leukocyte immunoglobulin like receptor B2)
- LCP2 (lymphocyte cytosolic protein 2)
- HACD4 (3-hydroxyacyl-CoA dehydratase 4)
- FLI1 (Fli-1 proto-oncogene, ETS transcription factor)
- SELL (selectin L)
- CD4 (CD4 molecule)
- FCER1G (Fc epsilon receptor Ig)
- GIMAP4 (GTPase, IMAP family member 4)
- RCBTB2 (RCC1 and BTB domain containing protein 2)
- CCR5 (C-C motif chemokine receptor 5)
- IL10RA (interleukin 10 receptor subunit alpha)
- SAMD9L (sterile alpha motif domain containing 9 like)
- TRIM22 (tripartite motif containing 22)
- GNG2 (G protein subunit gamma 2)
- GPR183 (G protein-coupled receptor 183)
- CD86 (CD86 molecule)
- SIGLEC9 (sialic acid binding Ig like lectin 9)
- BTN3A3 (butyrophilin subfamily 3 member A3)
- MPEG1 (macrophage expressed 1)
- ALOX5AP (arachidonate 5-lipoxygenase activating protein)
- FCGR3A (Fc gamma receptor IIIa)
- IL16 (interleukin 16)
- CTSS (cathepsin S)
- PTPRC (protein tyrosine phosphatase receptor type C)
- SRGN (serglycin)
- C3AR1 (complement C3a receptor 1)
- LRRK2 (leucine rich repeat kinase 2)
- LSP1 (lymphocyte specific protein 1)
- DOCK2 (dedicator of cytokinesis 2)
- CMKLR1 (chemerin chemokine-like receptor 1)
- HLA-B (major histocompatibility complex, class I, B)
- SELPLG (selectin P ligand)
